Gene group: Fatty acyl-coa reductases (FAR)
Species: Drosophila melanogaster
Database: FlyBase gene groups
Identifier: FBgg0001624
Parent terms: subgroup of Aldehyde or oxo oxidoreductases, nad or nadp as acceptor (OXRAONAD)

Members (17):
- CG17562 (uncharacterized protein)
- CG8306 (uncharacterized protein)
- FarO (Fatty acyl-CoA reductase in oenocytes)
- CG1441 (uncharacterized protein)
- CG8303 (uncharacterized protein)
- CG14893 (uncharacterized protein)
- CG12268 (uncharacterized protein)
- CG10097 (uncharacterized protein)
- CG5065 (uncharacterized protein)
- CG34342 (uncharacterized protein)
- CG4020 (uncharacterized protein)
- CG4770 (uncharacterized protein)
- CG17560 (uncharacterized protein)
- CG30427 (uncharacterized protein)
- Sgp (Sgroppino)
- CG10096 (uncharacterized protein)
- wat (waterproof)
